# GDP-Man:Man(1)GlcNAc(2)-PP-Dol alpha-1,3-mannosyltransferase activity

Organism: Drosophila melanogaster
Source: Gene Ontology annotations
Aspect: molecular function
Evidence codes: IEA electronic annotation; ISS sequence or structural similarity

Catalysis of the reaction: a beta-D-Man-(1->4)-beta-D-GlcNAc-(1->4)-alpha-D-GlcNAc-diphospho-di-trans,poly-cis-dolichol + GDP-alpha-D-mannose = an alpha-D-Man-(1->3)-beta-D-Man-(1->4)-beta-D-GlcNAc-(1->4)-alpha-D-GlcNAc-diphospho-di-trans,poly-cis-dolichol + GDP + H+.

Genes annotated directly (1):
- Alg2 (ALG2, alpha-1,3/1,6-mannosyltransferase): enables, IEA; ISS

Identifier: GO:0004378
Synonyms: GDP-D-mannose:D-Man-beta-(1->4)-D-GlcNAc-beta-(1->4)-D-GlcNAc-diphosphodolichol 3-alpha-mannosyltransferase activity
Parent terms: is a alpha-1,3-mannosyltransferase activity; is a GlcNAc(2)-PP-Dol mannosyltransferase activity
